Set: PMC6930440-jcav11p0520s3.xlsx-CG Vs MI-Unnamed 0 MITF
Species: Homo sapiens
Database: Enrichr library Rummagene transcription factors
Study: PMC6930440
Set type: gene sets mined from supplementary tables of open-access papers
Resource: https://rummagene.com/

Genes (21):
SPP2, NEU1, RPP21, ASAH2, SERPINB3, TOP3B, SULT2A1, LMO3, FBXW10B, SERTM1, GSTT4, IFIT2, ADCY4, HMGCS2, TMEM140, ADGRA3, SMCR8, SERPINB4, FBXW10, IRF9, TRAM2
